Phenotype: increased saturated fatty acids level
Species: Mus musculus
Database: Mouse Genome Informatics, Mammalian Phenotype annotations of single-gene genotypes
Description: elevated concentration of saturated aliphatic monocarboxylic acids derived from or contained in esterified form in an animal or vegetable fat, oil or wax; saturated fatty acids commonly have a chain of 4 to 28 carbons which contains no ethylenic or other unsaturated linkages between carbon atoms
Identifier: MP:0005284
Synonyms: elevated saturated fatty acid level; increased saturated fatty acid level
Parent terms: is a increased fatty acids level

Genes whose perturbation gives this phenotype (4):
- Abcd1 (ATP-binding cassette, sub-family D member 1): Abcd1<tm1Kds>/Abcd1<tm1Kds> PMID:9256488; Abcd1<tm1Kds>/Y PMID:9256488
- Arv1 (ARV1 homolog, fatty acid homeostasis modulator): Arv1<tm1.2Geno>/Arv1<tm1.2Geno> PMID:29491146
- Pex1 (peroxisomal biogenesis factor 1): Pex1<tm1.1Sjms>/Pex1<tm1.1Sjms> PMID:24503136
- Scd1 (stearoyl-Coenzyme A desaturase 1): Scd1<tm1Ntam>/Scd1<tm1Ntam> PMID:11533264
